microRNA set: GO0042098 t cell proliferation
Species: Homo sapiens
Database: miEAA, miRWalk GO mature

microRNAs (29):
- hsa-let-7b-5p
- hsa-miR-1-3p
- hsa-miR-10b-5p
- hsa-miR-124-3p
- hsa-miR-126-3p
- hsa-miR-126-5p
- hsa-miR-138-5p
- hsa-miR-146a-5p
- hsa-miR-148b-3p
- hsa-miR-150-5p
- hsa-miR-16-5p
- hsa-mir-186
- hsa-miR-186-5p
- hsa-miR-195-5p
- hsa-miR-21-5p
- hsa-miR-224-5p
- hsa-miR-23a-3p
- hsa-miR-24-3p
- hsa-miR-26b-5p
- hsa-miR-27b-3p
- hsa-miR-31-5p
- hsa-miR-324-3p
- hsa-miR-324-5p
- hsa-miR-335-5p
- hsa-miR-34a-5p
- hsa-miR-375-3p
- hsa-miR-424-5p
- hsa-miR-615-3p
- hsa-miR-98-5p
